Organism: Caenorhabditis elegans
Source: WormBase anatomy annotations

Genes expressed here (1):
- pnc-1 (nicotinamidase): WBPaper00045161

Structure: pm7VR
Pharyngeal muscle cell
Identifier: WBbt:0004303
Parent terms: is a pm7
